microRNA set: negative regulation of vascular associated smooth muscle cell proliferation (GO:1904706)
Species: Homo sapiens
Database: miEAA, GO Annotations indirect mature

microRNAs (819):
hsa-let-7a-3p, hsa-let-7a-5p, hsa-let-7b-3p, hsa-let-7b-5p, hsa-let-7c-5p, hsa-let-7d-5p, hsa-let-7e-5p, hsa-let-7f-1-3p, hsa-let-7f-2-3p, hsa-let-7f-5p, hsa-let-7g-5p, hsa-let-7i-5p, hsa-miR-1-3p, hsa-miR-101-3p, hsa-miR-103a-3p, hsa-miR-105-5p, hsa-miR-106a-3p, hsa-miR-106a-5p, hsa-miR-106b-3p, hsa-miR-106b-5p, hsa-miR-107, hsa-miR-10a-3p, hsa-miR-10a-5p, hsa-miR-10b-5p, hsa-miR-1179,
hsa-miR-1185-1-3p, hsa-miR-1185-2-3p, hsa-miR-1185-5p, hsa-miR-1197, hsa-miR-1199-5p, hsa-miR-1207-5p, hsa-miR-1229-3p, hsa-miR-122b-5p, hsa-miR-1233-5p, hsa-miR-1236-5p, hsa-miR-1237-5p, hsa-miR-124-3p, hsa-miR-1248, hsa-miR-1250-3p, hsa-miR-1252-3p, hsa-miR-1252-5p, hsa-miR-1258, hsa-miR-125a-5p, hsa-miR-125b-1-3p, hsa-miR-125b-5p, hsa-miR-1260b, hsa-miR-1263, hsa-miR-1265, hsa-miR-1267, hsa-miR-1271-3p,
hsa-miR-1273h-5p, hsa-miR-128-3p, hsa-miR-1283, hsa-miR-1285-5p, hsa-miR-1287-5p, hsa-miR-1288-3p, hsa-miR-1288-5p, hsa-miR-129-1-3p, hsa-miR-129-2-3p, hsa-miR-1293, hsa-miR-1302, hsa-miR-1303, hsa-miR-1304-5p, hsa-miR-130a-3p, hsa-miR-130a-5p, hsa-miR-130b-3p, hsa-miR-132-3p, hsa-miR-133a-3p, hsa-miR-1343-3p, hsa-miR-1343-5p, hsa-miR-135b-5p, hsa-miR-138-5p, hsa-miR-141-3p, hsa-miR-142-3p, hsa-miR-142-5p,
hsa-miR-144-3p, hsa-miR-144-5p, hsa-miR-145-3p, hsa-miR-145-5p, hsa-miR-146a-3p, hsa-miR-146a-5p, hsa-miR-146b-5p, hsa-miR-147a, hsa-miR-148a-3p, hsa-miR-148a-5p, hsa-miR-148b-3p, hsa-miR-149-3p, hsa-miR-150-3p, hsa-miR-150-5p, hsa-miR-151a-5p, hsa-miR-151b, hsa-miR-152-3p, hsa-miR-153-3p, hsa-miR-1537-5p, hsa-miR-155-3p, hsa-miR-155-5p, hsa-miR-15a-5p, hsa-miR-15b-5p, hsa-miR-16-5p, hsa-miR-17-3p,
hsa-miR-17-5p, hsa-miR-181a-5p, hsa-miR-181b-5p, hsa-miR-181c-3p, hsa-miR-181c-5p, hsa-miR-182-5p, hsa-miR-1825, hsa-miR-1827, hsa-miR-183-3p, hsa-miR-183-5p, hsa-miR-185-5p, hsa-miR-186-3p, hsa-miR-187-5p, hsa-miR-18a-3p, hsa-miR-18a-5p, hsa-miR-1908-5p, hsa-miR-1909-3p, hsa-miR-1909-5p, hsa-miR-190a-5p, hsa-miR-190b-5p, hsa-miR-1910-3p, hsa-miR-1911-3p, hsa-miR-1915-3p, hsa-miR-192-5p, hsa-miR-193a-3p,
hsa-miR-193b-3p, hsa-miR-194-5p, hsa-miR-195-5p, hsa-miR-196a-5p, hsa-miR-196b-5p, hsa-miR-197-3p, hsa-miR-1972, hsa-miR-1976, hsa-miR-198, hsa-miR-199a-3p, hsa-miR-199b-3p, hsa-miR-19a-3p, hsa-miR-19b-3p, hsa-miR-200a-3p, hsa-miR-200a-5p, hsa-miR-200b-3p, hsa-miR-200b-5p, hsa-miR-200c-3p, hsa-miR-200c-5p, hsa-miR-202-3p, hsa-miR-203a-3p, hsa-miR-203a-5p, hsa-miR-204-5p, hsa-miR-205-5p, hsa-miR-208a-3p,
hsa-miR-208b-3p, hsa-miR-20a-3p, hsa-miR-20a-5p, hsa-miR-20b-5p, hsa-miR-21-3p, hsa-miR-21-5p, hsa-miR-211-5p, hsa-miR-2115-5p, hsa-miR-2116-3p, hsa-miR-212-3p, hsa-miR-214-3p, hsa-miR-214-5p, hsa-miR-215-5p, hsa-miR-216a-5p, hsa-miR-216b-3p, hsa-miR-217-5p, hsa-miR-218-5p, hsa-miR-219b-5p, hsa-miR-22-3p, hsa-miR-221-3p, hsa-miR-221-5p, hsa-miR-222-3p, hsa-miR-222-5p, hsa-miR-223-3p, hsa-miR-224-5p,
hsa-miR-2277-3p, hsa-miR-2355-5p, hsa-miR-23a-3p, hsa-miR-23b-3p, hsa-miR-23c, hsa-miR-24-3p, hsa-miR-25-3p, hsa-miR-26a-1-3p, hsa-miR-26a-2-3p, hsa-miR-26a-5p, hsa-miR-26b-5p, hsa-miR-27a-3p, hsa-miR-27b-3p, hsa-miR-28-5p, hsa-miR-298, hsa-miR-299-5p, hsa-miR-29a-3p, hsa-miR-29a-5p, hsa-miR-29b-3p, hsa-miR-29c-3p, hsa-miR-301a-3p, hsa-miR-301a-5p, hsa-miR-301b-3p, hsa-miR-301b-5p, hsa-miR-302a-3p,
hsa-miR-302c-3p, hsa-miR-302f, hsa-miR-30a-3p, hsa-miR-30a-5p, hsa-miR-30b-3p, hsa-miR-30b-5p, hsa-miR-30c-1-3p, hsa-miR-30c-2-3p, hsa-miR-30c-5p, hsa-miR-30d-3p, hsa-miR-30e-3p, hsa-miR-3120-3p, hsa-miR-3121-3p, hsa-miR-3122, hsa-miR-3123, hsa-miR-3125, hsa-miR-3127-3p, hsa-miR-3129-5p, hsa-miR-3130-3p, hsa-miR-3135b, hsa-miR-3139, hsa-miR-3140-3p, hsa-miR-3144-3p, hsa-miR-3147, hsa-miR-3148,
hsa-miR-3150a-3p, hsa-miR-3150b-3p, hsa-miR-3159, hsa-miR-3160-3p, hsa-miR-3163, hsa-miR-3165, hsa-miR-3169, hsa-miR-3170, hsa-miR-3174, hsa-miR-3175, hsa-miR-3180, hsa-miR-3180-3p, hsa-miR-3190-3p, hsa-miR-3196, hsa-miR-32-5p, hsa-miR-3201, hsa-miR-3202, hsa-miR-320a-3p, hsa-miR-323a-3p, hsa-miR-323a-5p, hsa-miR-328-5p, hsa-miR-329-3p, hsa-miR-329-5p, hsa-miR-330-3p, hsa-miR-331-5p,
hsa-miR-335-3p, hsa-miR-335-5p, hsa-miR-339-5p, hsa-miR-33b-3p, hsa-miR-340-5p, hsa-miR-342-3p, hsa-miR-345-5p, hsa-miR-346, hsa-miR-34a-3p, hsa-miR-34a-5p, hsa-miR-34c-5p, hsa-miR-3605-5p, hsa-miR-3606-5p, hsa-miR-361-3p, hsa-miR-3611, hsa-miR-3616-3p, hsa-miR-3617-5p, hsa-miR-362-3p, hsa-miR-363-3p, hsa-miR-363-5p, hsa-miR-3646, hsa-miR-3652, hsa-miR-3658, hsa-miR-3659, hsa-miR-365a-3p,
hsa-miR-365b-3p, hsa-miR-3662, hsa-miR-3663-3p, hsa-miR-3665, hsa-miR-3668, hsa-miR-367-5p, hsa-miR-3671, hsa-miR-3672, hsa-miR-3679-5p, hsa-miR-3681-5p, hsa-miR-3685, hsa-miR-3689a-3p, hsa-miR-3689b-3p, hsa-miR-3689c, hsa-miR-3689d, hsa-miR-3690, hsa-miR-370-3p, hsa-miR-370-5p, hsa-miR-3714, hsa-miR-371b-5p, hsa-miR-372-3p, hsa-miR-373-5p, hsa-miR-376a-5p, hsa-miR-376b-5p, hsa-miR-376c-5p,
hsa-miR-377-3p, hsa-miR-382-5p, hsa-miR-383-3p, hsa-miR-3910, hsa-miR-3912-5p, hsa-miR-3913-5p, hsa-miR-3914, hsa-miR-3916, hsa-miR-3918, hsa-miR-3927-3p, hsa-miR-3929, hsa-miR-3937, hsa-miR-3941, hsa-miR-3944-5p, hsa-miR-409-5p, hsa-miR-410-3p, hsa-miR-421, hsa-miR-423-3p, hsa-miR-425-5p, hsa-miR-4254, hsa-miR-4255, hsa-miR-4256, hsa-miR-4257, hsa-miR-4260, hsa-miR-4264,
hsa-miR-4265, hsa-miR-4266, hsa-miR-4267, hsa-miR-4268, hsa-miR-4272, hsa-miR-4276, hsa-miR-4279, hsa-miR-4281, hsa-miR-4282, hsa-miR-4286, hsa-miR-4287, hsa-miR-4289, hsa-miR-429, hsa-miR-4290, hsa-miR-4291, hsa-miR-4295, hsa-miR-4296, hsa-miR-4298, hsa-miR-4302, hsa-miR-4306, hsa-miR-4310, hsa-miR-4322, hsa-miR-4325, hsa-miR-4328, hsa-miR-4329,
hsa-miR-4418, hsa-miR-4424, hsa-miR-4430, hsa-miR-4433a-3p, hsa-miR-4433b-5p, hsa-miR-4434, hsa-miR-4436a, hsa-miR-4436b-3p, hsa-miR-4436b-5p, hsa-miR-4445-3p, hsa-miR-4446-5p, hsa-miR-4455, hsa-miR-4458, hsa-miR-4463, hsa-miR-4464, hsa-miR-4474-5p, hsa-miR-4476, hsa-miR-4478, hsa-miR-448, hsa-miR-4482-3p, hsa-miR-4483, hsa-miR-4487, hsa-miR-4488, hsa-miR-4491, hsa-miR-4495,
hsa-miR-449a, hsa-miR-449b-3p, hsa-miR-449b-5p, hsa-miR-4500, hsa-miR-4504, hsa-miR-4505, hsa-miR-450a-1-3p, hsa-miR-450a-2-3p, hsa-miR-450b-3p, hsa-miR-4512, hsa-miR-4516, hsa-miR-452-5p, hsa-miR-4527, hsa-miR-4531, hsa-miR-4533, hsa-miR-4537, hsa-miR-455-3p, hsa-miR-455-5p, hsa-miR-4632-5p, hsa-miR-4633-3p, hsa-miR-4638-3p, hsa-miR-4643, hsa-miR-4644, hsa-miR-4645-5p, hsa-miR-4646-3p,
hsa-miR-4648, hsa-miR-4650-3p, hsa-miR-4652-3p, hsa-miR-4653-3p, hsa-miR-4654, hsa-miR-4657, hsa-miR-4658, hsa-miR-4659a-3p, hsa-miR-4659b-3p, hsa-miR-4662a-5p, hsa-miR-4667-5p, hsa-miR-4668-5p, hsa-miR-4672, hsa-miR-4673, hsa-miR-4676-3p, hsa-miR-4678, hsa-miR-4681, hsa-miR-4682, hsa-miR-4684-3p, hsa-miR-4685-3p, hsa-miR-4685-5p, hsa-miR-4689, hsa-miR-4690-3p, hsa-miR-4695-3p, hsa-miR-4697-5p,
hsa-miR-4698, hsa-miR-4700-3p, hsa-miR-4700-5p, hsa-miR-4709-5p, hsa-miR-4713-3p, hsa-miR-4713-5p, hsa-miR-4714-3p, hsa-miR-4717-3p, hsa-miR-4718, hsa-miR-4719, hsa-miR-4720-3p, hsa-miR-4721, hsa-miR-4722-3p, hsa-miR-4724-5p, hsa-miR-4728-5p, hsa-miR-4729, hsa-miR-4731-5p, hsa-miR-4732-5p, hsa-miR-4738-3p, hsa-miR-4742-5p, hsa-miR-4743-3p, hsa-miR-4747-5p, hsa-miR-4748, hsa-miR-4750-3p, hsa-miR-4752,
hsa-miR-4755-5p, hsa-miR-4763-3p, hsa-miR-4763-5p, hsa-miR-4764-5p, hsa-miR-4765, hsa-miR-4769-5p, hsa-miR-4773, hsa-miR-4778-3p, hsa-miR-4780, hsa-miR-4784, hsa-miR-4786-3p, hsa-miR-4789-3p, hsa-miR-4789-5p, hsa-miR-4791, hsa-miR-4793-3p, hsa-miR-4797-3p, hsa-miR-4803, hsa-miR-4804-3p, hsa-miR-483-3p, hsa-miR-485-5p, hsa-miR-486-3p, hsa-miR-486-5p, hsa-miR-490-5p, hsa-miR-492, hsa-miR-493-5p,
hsa-miR-494-3p, hsa-miR-494-5p, hsa-miR-497-5p, hsa-miR-4999-5p, hsa-miR-499a-3p, hsa-miR-499a-5p, hsa-miR-5000-3p, hsa-miR-5003-3p, hsa-miR-5006-3p, hsa-miR-5008-5p, hsa-miR-500a-3p, hsa-miR-501-3p, hsa-miR-502-3p, hsa-miR-503-3p, hsa-miR-503-5p, hsa-miR-505-3p, hsa-miR-505-5p, hsa-miR-506-3p, hsa-miR-506-5p, hsa-miR-5088-3p, hsa-miR-5089-5p, hsa-miR-509-3-5p, hsa-miR-509-5p, hsa-miR-512-5p, hsa-miR-513b-3p,
hsa-miR-513b-5p, hsa-miR-515-3p, hsa-miR-5189-3p, hsa-miR-518a-5p, hsa-miR-518c-3p, hsa-miR-5191, hsa-miR-5192, hsa-miR-5196-5p, hsa-miR-5197-3p, hsa-miR-519a-3p, hsa-miR-519b-3p, hsa-miR-519c-3p, hsa-miR-519d-3p, hsa-miR-519d-5p, hsa-miR-519e-3p, hsa-miR-520a-3p, hsa-miR-520b-3p, hsa-miR-520d-5p, hsa-miR-520f-3p, hsa-miR-520h, hsa-miR-524-5p, hsa-miR-526b-3p, hsa-miR-527, hsa-miR-539-5p, hsa-miR-542-3p,
hsa-miR-543, hsa-miR-544a, hsa-miR-544b, hsa-miR-545-3p, hsa-miR-548aa, hsa-miR-548ac, hsa-miR-548ae-3p, hsa-miR-548ag, hsa-miR-548ah-3p, hsa-miR-548ai, hsa-miR-548aj-3p, hsa-miR-548aj-5p, hsa-miR-548am-3p, hsa-miR-548ap-3p, hsa-miR-548aq-3p, hsa-miR-548as-3p, hsa-miR-548av-3p, hsa-miR-548ba, hsa-miR-548bb-3p, hsa-miR-548c-3p, hsa-miR-548d-3p, hsa-miR-548e-3p, hsa-miR-548g-5p, hsa-miR-548h-3p, hsa-miR-548j-3p,
hsa-miR-548m, hsa-miR-548p, hsa-miR-548t-3p, hsa-miR-548v, hsa-miR-548x-3p, hsa-miR-548x-5p, hsa-miR-548z, hsa-miR-550a-3-5p, hsa-miR-550a-5p, hsa-miR-551b-5p, hsa-miR-552-3p, hsa-miR-5571-5p, hsa-miR-5572, hsa-miR-5579-3p, hsa-miR-558, hsa-miR-5581-3p, hsa-miR-5582-3p, hsa-miR-5584-5p, hsa-miR-5586-3p, hsa-miR-5590-3p, hsa-miR-5591-3p, hsa-miR-561-3p, hsa-miR-561-5p, hsa-miR-562, hsa-miR-567,
hsa-miR-5681a, hsa-miR-5681b, hsa-miR-5683, hsa-miR-5685, hsa-miR-5689, hsa-miR-5694, hsa-miR-5696, hsa-miR-5697, hsa-miR-570-3p, hsa-miR-570-5p, hsa-miR-5701, hsa-miR-5703, hsa-miR-5708, hsa-miR-572, hsa-miR-574-5p, hsa-miR-576-5p, hsa-miR-577, hsa-miR-578, hsa-miR-5787, hsa-miR-581, hsa-miR-582-5p, hsa-miR-583, hsa-miR-589-3p, hsa-miR-590-3p, hsa-miR-590-5p,
hsa-miR-593-3p, hsa-miR-603, hsa-miR-607, hsa-miR-6071, hsa-miR-6074, hsa-miR-6077, hsa-miR-6089, hsa-miR-610, hsa-miR-6124, hsa-miR-614, hsa-miR-615-5p, hsa-miR-616-5p, hsa-miR-619-3p, hsa-miR-619-5p, hsa-miR-623, hsa-miR-629-3p, hsa-miR-633, hsa-miR-637, hsa-miR-638, hsa-miR-639, hsa-miR-641, hsa-miR-642a-3p, hsa-miR-642b-3p, hsa-miR-644a, hsa-miR-645,
hsa-miR-6500-5p, hsa-miR-6501-3p, hsa-miR-6503-5p, hsa-miR-6506-5p, hsa-miR-6508-3p, hsa-miR-6508-5p, hsa-miR-6509-3p, hsa-miR-6509-5p, hsa-miR-651-3p, hsa-miR-6511a-5p, hsa-miR-6512-5p, hsa-miR-6513-5p, hsa-miR-6514-3p, hsa-miR-6515-3p, hsa-miR-652-5p, hsa-miR-654-3p, hsa-miR-655-5p, hsa-miR-657, hsa-miR-660-3p, hsa-miR-663a, hsa-miR-665, hsa-miR-670-3p, hsa-miR-671-5p, hsa-miR-6717-5p, hsa-miR-6721-5p,
hsa-miR-6722-3p, hsa-miR-6727-3p, hsa-miR-6729-3p, hsa-miR-6730-5p, hsa-miR-6731-3p, hsa-miR-6731-5p, hsa-miR-6732-5p, hsa-miR-6734-3p, hsa-miR-6735-5p, hsa-miR-6737-5p, hsa-miR-6740-5p, hsa-miR-6745, hsa-miR-6747-3p, hsa-miR-6749-3p, hsa-miR-6749-5p, hsa-miR-6751-3p, hsa-miR-6752-3p, hsa-miR-6752-5p, hsa-miR-6753-3p, hsa-miR-6753-5p, hsa-miR-6756-3p, hsa-miR-6757-5p, hsa-miR-6758-3p, hsa-miR-6759-5p, hsa-miR-6761-3p,
hsa-miR-6761-5p, hsa-miR-6763-5p, hsa-miR-6764-5p, hsa-miR-6765-3p, hsa-miR-6765-5p, hsa-miR-6768-5p, hsa-miR-6771-3p, hsa-miR-6778-3p, hsa-miR-6778-5p, hsa-miR-6779-5p, hsa-miR-6780a-5p, hsa-miR-6780b-3p, hsa-miR-6783-3p, hsa-miR-6785-5p, hsa-miR-6787-5p, hsa-miR-6788-5p, hsa-miR-6790-5p, hsa-miR-6791-3p, hsa-miR-6793-3p, hsa-miR-6795-5p, hsa-miR-6796-5p, hsa-miR-6798-5p, hsa-miR-6799-5p, hsa-miR-6801-5p, hsa-miR-6802-5p,
hsa-miR-6803-3p, hsa-miR-6804-3p, hsa-miR-6805-5p, hsa-miR-6811-3p, hsa-miR-6812-5p, hsa-miR-6814-5p, hsa-miR-6815-5p, hsa-miR-6816-3p, hsa-miR-6816-5p, hsa-miR-6818-5p, hsa-miR-6819-5p, hsa-miR-6825-3p, hsa-miR-6825-5p, hsa-miR-6826-3p, hsa-miR-6826-5p, hsa-miR-6827-5p, hsa-miR-6828-3p, hsa-miR-6829-3p, hsa-miR-6831-3p, hsa-miR-6831-5p, hsa-miR-6832-3p, hsa-miR-6832-5p, hsa-miR-6833-5p, hsa-miR-6837-5p, hsa-miR-6841-5p,
hsa-miR-6842-3p, hsa-miR-6842-5p, hsa-miR-6847-5p, hsa-miR-6849-5p, hsa-miR-6851-5p, hsa-miR-6854-5p, hsa-miR-6855-5p, hsa-miR-6858-5p, hsa-miR-6859-5p, hsa-miR-6861-3p, hsa-miR-6861-5p, hsa-miR-6864-3p, hsa-miR-6865-5p, hsa-miR-6866-5p, hsa-miR-6867-3p, hsa-miR-6871-5p, hsa-miR-6873-5p, hsa-miR-6874-5p, hsa-miR-6876-5p, hsa-miR-6878-5p, hsa-miR-6879-5p, hsa-miR-6880-5p, hsa-miR-6882-3p, hsa-miR-6883-5p, hsa-miR-6884-5p,
hsa-miR-6885-5p, hsa-miR-6886-3p, hsa-miR-6887-3p, hsa-miR-6887-5p, hsa-miR-6888-5p, hsa-miR-6892-5p, hsa-miR-6893-3p, hsa-miR-7-5p, hsa-miR-708-5p, hsa-miR-7106-5p, hsa-miR-7107-3p, hsa-miR-7109-5p, hsa-miR-7110-5p, hsa-miR-7151-3p, hsa-miR-7151-5p, hsa-miR-7157-5p, hsa-miR-7159-3p, hsa-miR-7159-5p, hsa-miR-7162-3p, hsa-miR-718, hsa-miR-744-3p, hsa-miR-759, hsa-miR-764, hsa-miR-767-3p, hsa-miR-769-3p,
hsa-miR-7704, hsa-miR-7843-5p, hsa-miR-7844-5p, hsa-miR-7847-3p, hsa-miR-7852-3p, hsa-miR-7853-5p, hsa-miR-7856-5p, hsa-miR-7974, hsa-miR-7977, hsa-miR-8053, hsa-miR-8060, hsa-miR-8064, hsa-miR-8067, hsa-miR-8073, hsa-miR-8078, hsa-miR-8080, hsa-miR-8085, hsa-miR-8089, hsa-miR-8485, hsa-miR-873-3p, hsa-miR-875-5p, hsa-miR-877-5p, hsa-miR-885-5p, hsa-miR-887-5p, hsa-miR-889-5p,
hsa-miR-892a, hsa-miR-892c-3p, hsa-miR-892c-5p, hsa-miR-9-5p, hsa-miR-921, hsa-miR-92a-1-5p, hsa-miR-92a-3p, hsa-miR-92b-3p, hsa-miR-93-3p, hsa-miR-93-5p, hsa-miR-936, hsa-miR-938, hsa-miR-939-5p, hsa-miR-942-5p, hsa-miR-95-3p, hsa-miR-9500, hsa-miR-96-5p, hsa-miR-98-3p, hsa-miR-98-5p
